Organism: Homo sapiens
Source: miEAA, GO Annotations indirect mature

microRNAs (38):
- hsa-miR-1-3p
- hsa-miR-1238-3p
- hsa-miR-124-3p
- hsa-miR-128-3p
- hsa-miR-138-5p
- hsa-miR-148b-3p
- hsa-miR-181a-5p
- hsa-miR-182-5p
- hsa-miR-183-5p
- hsa-miR-203a-3p
- hsa-miR-204-5p
- hsa-miR-211-5p
- hsa-miR-218-5p
- hsa-miR-30c-5p
- hsa-miR-4287
- hsa-miR-4685-3p
- hsa-miR-4691-5p
- hsa-miR-489-3p
- hsa-miR-497-3p
- hsa-miR-506-3p
- hsa-miR-545-3p
- hsa-miR-548ae-3p
- hsa-miR-548ah-3p
- hsa-miR-548aj-3p
- hsa-miR-548am-3p
- hsa-miR-548aq-3p
- hsa-miR-548c-3p
- hsa-miR-548j-3p
- hsa-miR-548x-3p
- hsa-miR-5582-3p
- hsa-miR-5701
- hsa-miR-630
- hsa-miR-670-3p
- hsa-miR-6749-3p
- hsa-miR-6792-3p
- hsa-miR-6832-3p
- hsa-miR-9-5p
- hsa-miR-96-5p

microRNA set: regulation of chemokine production (GO:0032642)
